Organism: Mus musculus
Source: Mouse Genome Informatics, Mammalian Phenotype annotations of single-gene genotypes

Genes whose perturbation gives this phenotype (23):
- Cgas (cyclic GMP-AMP synthase): Cgas<tm1a(EUCOMM)Hmgu>/Cgas<tm1a(EUCOMM)Hmgu> PMID:23989956
- Ddx60 (DExD/H box helicase 60): Ddx60<tm1b(EUCOMM)Wtsi>/Ddx60<tm1b(EUCOMM)Wtsi> PMID:25981042
- Dhx58 (DExH-box helicase 58): Dhx58<tm1Aki>/Dhx58<tm1Aki> PMID:20080593
- Hcfc2 (host cell factor C2): Hcfc2<fkls>/Hcfc2<fkls> PMID:28970238
- Hectd3 (HECT domain E3 ubiquitin protein ligase 3): Hectd3<tm1Lex>/Hectd3<tm1Lex> PMID:29920190
- Ifi204 (interferon activated gene 204): Ifi204<tm1.1Cjul>/Ifi204<tm1.1Cjul> PMID:29472103
- Ifnb1 (interferon beta 1, fibroblast): Ifnb1<tm1Acgp>/Ifnb1<tm1Acgp> PMID:10708458; Ifnb1<tm1Tl>/Ifnb1<tm1Tl> PMID:21494554
- Irf7 (interferon regulatory factor 7): Irf7<M2Btlr>/Irf7<M2Btlr>; Irf7<M2Btlr>/Irf7<+>
- Lrrc55os (leucine rich repeat containing 55, opposite strand): Lrrc55os<em1Caox>/Lrrc55os<em1Caox> PMID:31213650
- Lrrc8e (leucine rich repeat containing 8 family, member E): Lrrc8e<em1Bcgen>/Lrrc8e<em1Bcgen> PMID:32277911
- Mavs (mitochondrial antiviral signaling protein): Mavs<tm1Aki>/Mavs<tm1Aki> PMID:18178804
- Peli1 (pellino 1): Peli1<tm1Tigm>/Peli1<tm1Tigm> PMID:19734906
- Sting1 (stimulator of interferon response cGAMP interactor 1): Sting1<gt>/Sting1<gt> PMID:21098106; Sting1<tm1Camb>/Sting1<tm1Camb> PMID:21813776
- Trim13 (tripartite motif-containing 13): Trim13<tm1.1Jskg>/Trim13<tm1.1Jskg> PMID:25008915
- Trim35 (tripartite motif-containing 35): Trim35<em1Smoc>/Trim35<em1Smoc> PMID:32562145
- Trim41 (tripartite motif-containing 41): Trim41<tm1Caox>/Trim41<tm1Caox> PMID:33640899
- Trim65 (tripartite motif-containing 65): Trim65<em1Cya>/Trim65<em1Cya> PMID:28031478
- Usp18 (ubiquitin specific peptidase 18): Usp18<tm1Dez>/Usp18<tm1Dez> PMID:24648452
- Usp20 (ubiquitin specific peptidase 20): Usp20<em1Dalin>/Usp20<em1Dalin> PMID:30814308
- Xaf1 (XIAP associated factor 1): Xaf1<em2.1Cya>/Xaf1<em2.1Cya> PMID:37595039
- Zc3h7ait: Zc3h7ait<em1Caox>/Zc3h7ait<em1Caox> PMID:31036902
- Zcchc3 (zinc finger, CCHC domain containing 3): Zcchc3<em1Hbsh>/Zcchc3<em1Hbsh> PMID:30135424
- Zdhhc1 (zinc finger, DHHC domain containing 1): Zdhhc1<tm1Yyiw>/Zdhhc1<tm1Yyiw> PMID:25299331

Phenotype: decreased circulating interferon-beta level
reduction in the amount in the blood of one of the type I interferons produced by fibroblasts in response to stimulation by live or inactivated virus or by double-stranded RNA with antiviral, antiproliferative, and immunomodulating activity
Identifier: MP:0008576
Synonyms: decreased circulating beta-IFN level; decreased circulating beta-interferon level; decreased circulating IFN-beta level; reduced circulating beta-IFN level; reduced circulating beta-interferon level; reduced circulating IFN-beta level
Parent terms: is a abnormal circulating interferon-beta level; is a decreased circulating interferon type I level
